Disease: X-Linked Thrombocytopenia, with or without Dyserythropoietic Anemia
Species: Homo sapiens
Database: Rat Genome Database disease ontology annotations
Identifier: DOID:9003890
Synonyms: GATA1-related cytopenia; Gata1-Related X-Linked Cytopenia; X-linked macrothrombocytopenia; XLTDA
Parent terms: is a X-linked monogenic disease; is a congenital dyserythropoietic anemia; is a thrombocytopenia
Evidence codes: IAGP association of genotype and phenotype

Genes annotated directly (2):
- GATA1 (GATA binding protein 1): IAGP from ClinVar; IAGP from OMIM; IAGP from ClinVar PMID:10700180; 10 more
- ZRSR2 (zinc finger CCCH-type, RNA binding motif and serine/arginine rich 2): IAGP PMID:28942350
